Organism: Macaca mulatta
Source: Gene Ontology annotations
Aspect: molecular function
Evidence codes: IBA biological aspect of ancestor; IEA electronic annotation

Genes annotated directly (2):
- QRSL1 (glutaminyl-tRNA amidotransferase subunit QRSL1): contributes to, IBA; IEA | enables, IEA
- GATB (glutamyl-tRNA amidotransferase subunit B): enables, IEA | contributes to, IBA; IEA

GO term: glutaminyl-tRNA synthase (glutamine-hydrolyzing) activity
Catalysis of the reaction: L-glutamine + glutamyl-tRNA(Gln) + ATP = L-glutamate + glutaminyl-tRNA(Gln) + phosphate + ADP.
Identifier: GO:0050567
Parent terms: is a carbon-nitrogen ligase activity, with glutamine as amido-N-donor; is a catalytic activity, acting on a tRNA
